dehydroascorbic acid transport (GO:0070837)
Mus musculus, miEAA, GO Annotations indirect mature

microRNAs (32):
mmu-let-7b-5p, mmu-miR-10a-5p, mmu-miR-10b-5p, mmu-miR-1195, mmu-miR-129-1-3p, mmu-miR-129-2-3p, mmu-miR-129-5p, mmu-miR-15a-5p, mmu-miR-1896, mmu-miR-290a-5p, mmu-miR-292a-5p, mmu-miR-298-5p, mmu-miR-29a-3p, mmu-miR-3064-5p, mmu-miR-3076-3p, mmu-miR-3085-3p, mmu-miR-3087-3p, mmu-miR-3089-5p, mmu-miR-3110-5p, mmu-miR-324-5p, mmu-miR-327, mmu-miR-339-5p, mmu-miR-340-5p, mmu-miR-3470b, mmu-miR-3473d,
mmu-miR-5125, mmu-miR-665-3p, mmu-miR-674-5p, mmu-miR-706, mmu-miR-709, mmu-miR-804, mmu-miR-876-5p
